# cardiolipin synthase (CMP-forming) activity

Organism: Xenopus laevis
Source: Gene Ontology annotations
Aspect: molecular function
Evidence codes: IEA electronic annotation

Catalysis of the reaction: a CDP-1,2-diacyl-sn-glycerol + a 1,2-diacyl-sn-glycero-3-phospho-(1'-sn-glycerol) = a cardiolipin + CMP + H+.

Genes annotated directly (1):
- crls1.S (cardiolipin synthase 1 S homeolog): enables, IEA

Identifier: GO:0043337
Synonyms: CDP-diacylglycerol-phosphatidylglycerol phosphatidyltransferase activity
Parent terms: is a phosphatidyltransferase activity
